endosome
Xenopus laevis, Gene Ontology annotations

A vacuole to which materials ingested by endocytosis are delivered.

Identifier: GO:0005768
Parent terms: is a cytoplasmic vesicle; part of endomembrane system
Child terms with annotated genes: early endosome (199); late endosome (161); endosome membrane (345); endosome lumen (1); CORVET complex (1); endolysosome (2); ESCRT complex (16); recycling endosome (118); sorting endosome (1); TRAPPII protein complex (2)
Aspect: cellular component
Further genes annotated only to more specific terms: 444
Evidence codes: IEA electronic annotation; ISS sequence or structural similarity

Genes annotated directly: located in, IEA (92):
abcb6.L, ap3d1.L, ap3d1.S, appl2.L, bin1.L, bin1.S, birc6.L, birc6.S, ccdc22.S, cdh1.L, cdh1.S, cdkn1b.S, chmp1b.S, chmp3.S, ehbp1.L, ehbp1.S, fgfr4.L, fgfr4.S, flot1.L, flot1.S, flot2.L, gapvd1.L, gapvd1.S, kdr.L, kdr.S,
laptm4b.L, laptm4b.S, lpar1.L, lpar1.S, lpar2.L, lpar2.S, m6pr.L, m6pr.S, mical2.S, mvb12a.L, ociad1.L, oprm1.L, oprm1.S, pcsk9.L, pcsk9.S, pdcd6.L, pga4.L, pgc.S, ptp4a1.L, ptp4a1.S, ptp4a2.L, ptp4a2.S, ptpn23.L, ptpn23.S, rab35l.L,
rab35l.S, rab4b.L, rab4b.S, rassf10.S, rnf13.L, rnf13.S, rnf167.L, rnf167.S, sla.L, sla.S, snx10.L, snx10.S, snx11.S, snx17.L, snx17.S, snx27.L, snx27.S, snx31.S, tlr7.L, tnk2.L, tnk2.S, traf3.L, traf3.S, ubap1.L, usp8.L,
usp8.S, vps26b.L, vps26b.S, vps26c.L, vps28.S, vps35.L, vps35.S, vps35l.S, wipi1.S, XB964428.S, zfyve16.L, zfyve9.L, zfyve9.S, znrf1.L, znrf1.S, znrf2.L, znrf2.S

Genes annotated directly: located in, ISS (6):
- vps26a.S (VPS26 retromer complex component A S homeolog)
- marchf3.S (membrane associated ring-CH-type finger 3 S homeolog)
- arf6.2.S (ADP ribosylation factor 6 S homeolog)
- marchf8.L (membrane associated ring-CH-type finger 8 L homeolog)
- clvs1.L (clavesin 1 L homeolog)
- slc46a1.L (solute carrier family 46 (folate transporter), member 1 L homeolog)

Genes annotated directly: located in, ISS; IEA (8):
ctse.L, ctse.S, grb2.L, grb2.S, pi4k2a.L, tnfaip1.L, vps26a.L, vps36.L
